Gene list: OCT4 18555785 Chip-Seq ESCs Mouse
Species: Mus musculus
Database: Enrichr library ChEA 2022
Study: PMID:18555785
Set type: target genes near binding peaks of a transcription factor in ChIP experiments
Resource: https://maayanlab.cloud/chea3/

Genes (1492):
Ncf2, Sp3, Il1rl1, Prdm11, Ihh, Kcnmb2, Nusap1, Acvr2a, Insig2, Tsen15, Ppp1r12b, Crb2, Psmd14, Galnt13, Fmnl2, F11r, Ptf1a, Aif1l, Ctdsp1, Efhc1, Klf7, Nr4a2, Spata17, Icos, Zfand2b,
Pmepa1, Apobec4, Fam72a, Slc23a3, Arpc2, Mpp4, Cd34, Coq10b, Tmem144, Rbms1, Rc3h1, Marco, Des, Tgfb2, Itga8, Arl8a, Gpd2, Arfgap2, Nvl, Boll, Crnkl1, Vps39, Mkks, Igsf3, Rgs7,
Angptl2, Jmjd7, Pax6, Zc3h8, Cd244a, Bmp7, Abi2, Gpr176, Arl4c, Pamr1, Cd93, Mpz, Rxrg, Glul, Usp20, Mstn, Plxna2, Naa20, Capn2, Rnpep, Sclt1, Cops8, Bmpr1b, Chml, Slc24a5,
Tlk1, Fzd5, Itgb6, Srrm1, Cenpl, Ckap5, Kcnt2, Ppox, Npepl1, Rnf152, Pfn2, Il19, Ndst3, Atp1b1, Mixl1, Slc9a2, Plcb4, Mitd1, Raly, Gpr52, Gorab, Ndrg3, Zc3h15, Vcam1, Cd2,
Sgpp2, Gmppa, Ntsr1, Xrn2, Rpl7, Stam, Blzf1, Cacybp, Astn1, Mgst3, Actr3, Mybl2, Sack1c, Mc3r, F3, Dbi, Zmynd8, Pi15, Serpine2, Trip12, Klhl12, Serpinb5, Zbed6, Tmem87a, Tspan5,
Tox2, Hspe1, Cacna1s, Rnf114, Gatad2b, Rrs1, Pak6, Prom2, Ada, Disp2, Eif2d, Exo1, Dnajc24, Eeig1, Serpinb11, Rbm17, Agl, Zscan29, Tubgcp4, Fcrlb, Ppp1r15b, Mff, Ica1l, Cdh22, Nfasc,
Ncoa3, Prpf18, Zc3h6, Cops7b, Cacnb2, Acbd6, Syt6, Arhgef4, Ccdc91, Pkig, Edem3, Ryr3, Mfsd6, Cnga3, Degs1, Rcor3, Rassf5, Depdc7, Tspan18, Ptgs2, Ralgps1, Lax1, Ephx1, Duox1, Usp6nl,
Gad1, Atp1a1, Sirpa, Blvra, Itih5, Prrg4, Baz2b, Itga6, Rgs4, Rbm44, Apbb1ip, Bcl2, Phf3, Etnk2, Asnsd1, Mmadhc, Atp9a, Pcdh10, Col5a1, Ipo9, Dtwd1, Ccdc121, Itpka, Unc50, Spag16,
Commd9, Nmi, Pid1, Nck2, Rps27, Igsf9, Ubac1, Slc13a3, Lin54, Garnl3, Sec16b, Rnf24, Epha4, Cdk5rap1, Fcrl6, Smg7, Mlph, Fam163b, Map4k4, Kcnk2, Kif1a, Lonrf2, Ncoa6, Abl2, C8b,
Fshb, Pfkfb2, Prkag3, Angpt4, Ikzf2, Htr2b, Hlx, Cds2, Nms, Tgm5, Tmem182, Rfx8, Bend6, Erbb4, Il10, Wt1, Vstm2l, Csnk2a1, Frem2, Fmo4, Nop56, Ifi211, Edn3, Setd7, Dennd1b,
Il1r2, Kcnj10, Ecel1, Npl, Tnni1, Otud1, Col3a1, Meig1, Atf3, Scyl3, Armc1, Xkr4, Paqr8, Ddah1, Pam, Fmo3, Ttn, St18, Plekhm3, Thsd7b, Aimp1, Tor1aip2, Hsfy2, Slc39a8, Lrsam1,
Lpcat4, Ube2e3, St8sia4, Sumo1, Bmp2, Srp9, Srgap2, Kif16b, Ism1, Pfkfb3, Sema6d, Bard1, Ifnk, Ptprt, Med27, Hs2st1, Gpatch2, Mr1, Ptprc, Il2ra, Fbn1, Fmod, Ptpn4, Hnrnpa3, Cdk18,
Slc12a6, Asxl1, Gcg, Lefty2, Chac1, Serpinc1, Col4a4, Nsun6, Ap1s3, Fam110a, Cenpf, Mga, Eya1, Cyp24a1, Ramp1, Plcg1, Mybl1, Trpm8, Khdrbs2, Soat1, Mpzl1, Bend7, Frmd5, Chrm4, Nhlh2,
Atp8b4, Abhd12, Snap25, Mdm4, En1, Gls, Trpm7, Tnfrsf11a, Ambra1, Trim69, Ddx31, Kiss1, Gipc2, Vangl1, Mpped2, Nxt1, Syt13, Unc80, Ccdc93, Inpp5d, Cd44, Tns1, Bpnt1, Ptgs1, Slc32a1,
Nucks1, G0s2, Smyd2, Dcaf6, Ggt7, Pdcl3, Slc4a11, Spint1, Phlpp1, Apip, Ncs1, Atf2, Ggta1, Rab17, Sf3b1, Mrps9, Psmf1, Ugt1a5, Vapb, B4galt3, Ube2t, Trim44, Itpripl1, Dcaf8, Lmo2,
Mageb3, Ap4e1, Pter, Fhl2, Kcnh7, Nr5a2, Fam124b, Tagln2, Tm4sf20, Acadl, Ush2a, Ahcy, Prokr2, Sall4, Dido1, Blcap, Lamb3, Sccpdh, Tcf15, Psen2, Tmeff2, Nppc, Cubn, Pdcd1, Ttc21b,
Aven, Cacna1b, Raph1, Usp50, Fhad1, Dusp23, Stau1, R3hdm1, Sele, Fmo1, Hdac4, Lgsn, Mgat4a, Prkcq, Zdbf2, Angel2, Tgm6, Pla2r1, Ppip5k2, Kcnb2, Xcl1, Sdhc, Rbm39, Sh3glb1, Mrps5,
Cops5, Pdss1, Lyplal1, Elk4, Pdyn, Trpa1, Zswim3, Gtf3c3, Tlr2, Ndufaf1, Syt2, Ankar, Gjd2, Sulf2, Tor3a, Pomt1, Prr5l, Slamf6, Bcas1, Cbfa2t2, Rgs5, Rad54b, Bmf, Npbwr1, Hdc,
Ankrd16, Lemd1, Rap1a, Lefty1, Wnt10a, Crygb, Prpf6, Cse1l, Farp2, Abcb11, Irf6, St8sia6, Slco5a1, Slamf9, Cxcr4, Cr2, Olfml3, Dpt, Sntg1, Slc24a3, Fmo2, Evx2, Csf1, Arl6ip6, Sla2,
Myl1, Pip4k2a, Gata3, Sox17, Ctnnbl1, Spats2l, Lrp1b, Fbxo28, Mrps14, Tbx19, Sell, Zap70, Fcamr, Plxdc2, Efhd1, Gle1, Olfm1, Fzd7, Tada1, Cst7, Rag2, Lrrfip1, Uchl5, B3gnt7, Grem1,
Nkx2-2, Mafb, Tmem198, Dock10, Cnnm4, Spg11, Ano7, Cnst, Mapkap1, Rab3gap1, Rnf2, Insm1, Pla2g4e, Arhgap15, Pcmtd1, Cops2, Lcmt2, Smap1, Oip5, Xrcc5, Dnpep, Pkp1, Bmpr2, Lhx2, Lypd1,
Myog, Clk1, Tgfbrap1, Cdca7, Dgkd, Fbxo36, Lbp, Hibch, Scg2, Sptlc3, Adra2c, Chmp4b, Cd247, Esf1, Fnbp1l, Asb1, Asb18, Cpa6, Ctdspl2, Golt1a, Abi1, Pkhd1, Emilin3, Terf1, Kif21b,
Gpr55, Stx6, Rufy4, Prdx6, Slc41a1, Sfmbt2, Tmem87b, Sphkap, Ccdc150, Gpr37l1, Hecw2, Tcea1, Fam107b, Rab22a, Slc7a14, Ifi209, Pfdn2, Qser1, Pex19, Cyp27a1, Ext2, Commd3, Slc46a2, Sema4c, Tgm2,
Fam135a, Cep350, Clasp1, Adora1, Ifi44, Dlgap4, Tbc1d20, Rprd1b, F5, Jph1, Slc30a1, Sp100, Lhx4, Fastkd2, Adipor1, Tfb2m, Fam117b, Igfbp5, Cttnbp2nl, Galnt3, Rev1, Vim, Fcrla, Als2, Pkp4,
Tshz2, Arl5b, Trim45, Lamc2, Teddm1a, Vamp4, Capn3, Gstcd, Acbd3, Galnt5, Elf5, Jag1, Gpr25, Mllt10, Igsf8, Klhl20, Lrrc52, Sertad4, Tcp11l1, Il18rap, Hsd17b7, Pask, Wipf1, Tatdn3, Ssx2ip,
Nme7, Ccdc32, Zswim5, Rpe, Opn3, Cyb5r1, Ddx20, Eid1, Tet2, Cfhr1, Timm17a, Kdsr, Sgk3, Slc9a8, Gpr39, Carf, C1ql2, Rasal2, Aspm, Dnmt3b, Rnasel, Rrbp1, Lrrn2, Med12l, Eif5b,
Ebf4, Ube2u, Vsig8, Rgs1, Inhbb, Wdr12, Meis2, Foxj3, Vcpip1, Uggt1, Dpp10, B3galt2, B4galt5, Pla2g4a, Duox2, Satb2, Ikbke, Pou2f1, Cdh19, Mmp24, Ndufa8, Msc, Esrp1, Kcnj9, Ccnt2,
Col4a3, Sdccag8, Mreg, Pax3, Dapl1, Mybph, Col15a1, Pld5, Rif1, Stk17b, Ass1, Rcn1, Tnfsf4, Sft2d2, Mcm3, Gbx2, Angptl1, B2m, Bag2, Cd82, Elf3, Lct, Dyrk3, Bok, Kifap3,
Chgb, Igfbp2, Slc4a3, Tmc2, Syt14, Yod1, Neurod1, Gal3st2, Atp1a4, Rab3gap2, Gpat2, Btg2, Cnnm3, Cdh7, Cspp1, Nhej1, Fam20b, Tpr, Hmcn1, Stk35, Steap3, Cab39, Macrod2, Sun5, Casq2,
Ccdc141, Klhdc8a, Lrrn4, Kif3b, Eif2ak4, Traf5, Fnbp4, Nnat, Prim2, Ankrd13c, Serpinb2, Adra1d, Cstf3, Crp, Cacna1e, Rabgap1l, Tstd1, Vma22, Stk36, Cflar, Nav1, Atic, Stau2, Mcm6, Qsox2,
Lgr4, Dennd1a, Esrrg, Optc, Actr5, Tnnt2, F13b, Nhlh1, Tnp1, Uck2, Sestd1, Mgat5, Sord, Wdr5, Cytip, Slc5a12, Pde5a, Bbox1, Adnp, Fgf7, Col5a2, Sag, Chst1, Dnajc10, Plekhb2,
Enah, Selp, Ddx18, Zfp64, Cd48, Noxa1, Npy2r, Tmem70, Ptpn18, Pax8, Wnt6, Cep170, Thap4, Nif3l1, Lypla1, Gfra4, Vav2, Nab1, Taf3, Rpl31, Uxs1, Scg5, Nacc2, Nckap5, Slc39a10,
Tasp1, Kif18a, Ankrd45, Rcsd1, Lrrc57, Exosc2, Tnfsf18, Nrp2, Tmem81, Cd302, Dstyk, Srp14, Rab14, Gzf1, Kcnn3, Col11a1, Fahd2a, Anapc1, Mapre1, Ngef, Nebl, Cfh, Gsn, Ufc1, Ino80,
Dtl, Strbp, Nmnat2, Setx, Chst14, S1pr1, Bub1b, Acmsd, Ift54, Dedd, Gulp1, Arpc5, Ttll7, Fam171b, Hey1, Dhx9, Rspo4, Neb, Tmem163, Rbl1, Neurog2, Tmem131, Wdfy1, Bzw1, Kdm5b,
Nbeal1, Gpcpd1, Npas2, Fam178b, Usp8, Rprm, Cdc14a, Ier5, Kcnq5, Chchd5, Capn8, Kcnj3, Aff3, Ndufs1, Zbtb41, Rapgef4, Tuba4a, Xkr9, Fam163a, Cxcr2, Ptpn7, Dkk2, Sh3bp4, Ppfia4, Rpl37a,
Msrb2, Mapkapk2, Pigm, Fam78b, Myo3b, Rp1, Hs6st1, Atp1a2, Il20, Stk25, Pdlim5, Stradb, Cfc1, Bdnf, Nkx2-4, Abtb2, Myo1b, Chrna4, Per2, Rbm18, Pcsk2, Ankrd39, Smox, Adhfe1, Fcer1g,
Kcnt1, Ndufa10, Rgs13, Sned1, Il18r1, Ptpn14, Camk1g, Ly9, Api5, Ly75, Qsox1, Slc9a4, Rapgef1, Ak2, Kcnh1, Cd55, Slc2a1, Slamf1, Chd6, Lrp2, Aqr, Pbx1, Tmcc2, Sardh, Rsu1,
Pecr, Trim55, Gpc1, Snrpb, Atf6, Tiprl, Nek7, Hes6, Lamc1, Adam23, Hhat, Pard3b, Pik3c2b, Rnd3, Mars2, Sulf1, Mrpl15, Imp4, Rin2, Elp4, Adamts4, Mapkbp1, Gapvd1, Atp6v1g3, Akt3,
Gsta3, Ercc5, Serpinb13, Gad2, Spred1, Ccndbp1, Cr1l, Serpinb12, Nek6, Tpp2, Creg2, Prox1, Batf3, Ubr1, Hdlbp, Fn1, Abl1, Ralgapa2, Qrfp, Cldn11, Ctnnd1, Nsl1, Il1b, Samhd1, Dnajb2,
Myoc, Mogat1, Plcl1, Scn3a, Nfkb1, Txndc9, Tdrd5, Itch, Rxra, Lyg1, Uap1, Kcng1, Agap1, Oprk1, Cryga, Apoa2, Speg, Cox4i2, Pdc, Ntng1, Dis3l2, Nup210l, Trak2, Sp5, Irs1,
Ano3, Dusp2, Dusp10, Nek2, Sack1d, Il24, Cgn, Scn7a, Dut, Ankmy1, Mal, Cadm3, Xpr1, Cps1, Polr1b, Cdh4, Lmx1b, Muc15, Ube2f, Mark1, Smyd3, Chi3l1, Kcnq2, Mertk, Ccnyl1,
Inpp1, Atp2b4, Rps6kc1, Agfg1, Tmco1, Lhx3, Ppp1r16b, Ttbk2, Dhx35, Frrs1, Slc35f5, Kctd18, Commd7, Slc30a10, Creb1, Ppp1r1c, Prelp, Ldlrad3, Tmbim1, Ubxn4, Tnr, Ckap2l, Col19a1, Chn1, Gin1,
Sycp2, Rgl1, Tomm40l, Tmem9, Zcchc2, Otos, Fmn1, Prex2, Gclm, Rbm38, Eif3m, Snrpb2, Ube2w, Cdk15, Secisbp2l, Ccdc34, Ptpn1, Cobll1, Acvr1, Dync1i2, Pik3cd, Pard6b, Dll4, Hipk3, Ankrd23,
Lin7c, Olfml2b, Ddx59, Rnf149, Gpr155, Syde2, Pde4b, Smarcal1, Aox1, Yme1l1, Slc44a3, Gbp5, Serpinb7, Mylk2, Atp6v1h, Gdap2, Atg16l1, Gigyf2, Lypd6b, Mettl13, Slc26a9, Nuf2, Gss, Slamf8, Dusp12,
Acoxl, Kmo, C1ql3, Stk4, Adcy10, Slc40a1, Fbxo3, Pm20d1, Ptgis, Traf3ip3, Spata3, Sox13, Tram1, Prg4, Tbc1d8, Cpxm1, Gatm, Twist2, Ppa2, Tsc1, Aim2, Cdh20, Tram2, Cdc42bpa, Mrpl44,
Vwc2l, Btbd3, Ralgps2, Pth2r, Ppp2r5a, Tmem37, Sp110, Fmn2, Ola1, Slc1a2, Mrpl30, Gpr21, Csrnp3, Ptgfr, Tmx4, Sstr4, Rb1cc1, Tmem183a, Slc12a5, Il17f, Otor, Ugt1a9, Ehd4, Ccl20, Galk2,
Arfgef1, Itpkb, Nr1i3, Nup214, Htr6, Top1, Tm4sf1, Ankrd44, Dsel, Cnih3, Ncstn, Ndufs2, Vangl2, Rgs16, Avpr1b, Plcb1, Ddr2, Rgs2, Stard7, Slc35h1, Rdh10, Flrt3, Cntn2, Vps4b, Lrig2,
Rd3, Rad51, Rhbdd1, Gpbar1, Slc16a14, Lbr, C8a, Pcp4l1, Kctd3, Dner, Nenf, Atg9a, Tnn, Ralgapb, Gpa33, Plekha6, Itih2, Ganc, Stx16, Kif14, Lancl1, Dnm3, Pax1, Susd4, Ogfrl1,
Hspd1, Tpx2, Dars2, Apcs, Ndufb3, Ivns1abp, Itm2c, Nit1, Usf1, Tcfl5, Eya3, Creg1, Ccdc73, Ahctf1, Upp2, Slco4c1, Echdc3, Crispld1, Gli2, Nuak2, Lmx1a, Snai1, Casq1, Fam168b, Scrt2,
Kcna4, Kcnip3, Nxph2, Mnd1, Rab23, Nos1ap, Pabpc4l, Nup160, Wdr64, Cth, Gtsf1l, Fsip1, Rassf2, Uhmk1, Phf20, Pms1, Rabif, Kif26b, Cnih4, Slc27a2, Mael, Ints7, Fam78a, Gpr107, Idh1,
Vil1, Tsn, Glrx2, Qtman, Rtf1, Nop10, Zbtb46, Shf, Inpp4a, Mtx2, Col9a1, Dok5, Aldh9a1, Lpgat1, Zc3h11a, Haus2, Arid5a, Ttc14, Barhl1, Nfatc2, Slc23a2, Pigr, Neurl3, Actr1b, Trpc4ap,
Pla2g4b, Arhgap40, Elovl6, Slc45a3, Eya2, Tnik, Cd28, Copa, Lactb2, Pgap1, Gpr45, Bfsp1, Drc8, Dst, Lime1, Ttll9, Rgs18, Fermt1, Spopl, Slc16a1, Rasgrp1, Ccdc148, Arhgap30, Nup188, Crb1,
Rims1, Tgm3, Csrp1, Fcrl5, Palmd, Pigc, Nmur1, Lmod1, Spp2, Abca12, Mme, Mall, Cat, Mttp, Cxcr1, Kif5c, Plcd4, Slc12a1, Ly96, Cox5b, Dab2ip, Rbbp5, Prex1, Nphs2, Slc19a3,
Fjx1, Ttf1, Il1r1, Caprin1, Il1rl2, Phlda3, Immp1l, Il15ra, Zbtb37, Fam174a, Ppip5k1, Frmd3, Hsd11b1, Lyg2, Zranb3, Ect2, Ctla4, Ugt1a1, Pikfyve, Eif4e2, Itln1, Lhx9, Wdr76, Tmem177, Rbm43,
Usp40, Gabpb1, Pdhx, Kcnb1, Pign, Pogk, Chit1, Lin9, Tsga10, Ptpra, Wnt2b, Chst10, Nrarp, Magi3, Serpinb8, Farsb, Hnrnpu, Scand1, Mrps26, Hao1, Ehmt1, Tor1b, Col25a1, Bcl2l11, B3gat2,
Ptp4a1, Camk1d, Acacb, Fcgr2b, Grem2, Dynlrb1, Slc67a2, Rrp15, Ppil3, Cul3, Parp1, Slc20a1, Banf2, Sel1l2, Armc3, Gpr161, Adam30, Lman2l, Cyp20a1, Dytn, Prdm14, Ube2v1, Atrn, Rgs8, Psmb7,
Nop58, Ttll4, Pde6d, Kcne4, Agxt, Tmem14a, Shisa4, Stk39, Crls1, Ino80d, Kcnd3, Eif3j1, Lmbrd1, Ralb, Il2, Kcnj13, Zhx3, Ntng2, Bcl2l1, Ankzf1, Usp21, Creb3l1, Frmd4a, Ttl, Nat10,
Fign, Ildr2, Il17a, Cd84, Tmem185b, Arhgap11a, Rgs20, Tmem63a, Stat4, Cdc73, Fcer1a, Sec24b, Snrpe, Dstn, Traf6, Tyro3, Pygb, Ctse, Cdk5r2, Lad1, Sctr, Chrnd, Casp8, Lgr6, Wdr75,
Klhl30, Prkra, Hnf4a, Wdr26, Eif2s2, Cep152, Cdh26, Fam98b, Slamf7, Hspa12b, Atg4b, Nr5a1, Myef2, Traf1, Thbs1, Neu2, Exd1, Mdh1b, Stat1, Pappa2, Vash2, Dtd1, Slc19a2, Cd46, Prdm12,
Ptma, Dnajc1, Epc2, Prrx1, Ier5l, Olfml2a, Ivd, Ehf, Klhdc9, Serpinb10, Cdan1, Gdap1, Pycr2, Tanc1, Pigt, Armc9, Ncoa2
